Organism: Homo sapiens
Source: Enrichr
Each entry lists genes read from a pathway figure of a published paper.

PMC5660951 F7: TGFB1, SMAD3, SMAD2, MMP2, BAX, MMP9
PMC5661129 F2: PROC, JAG1, EGF, FOXD3, COBL, EGFR
PMC5661282 F9: CITED1, FGF9, SIX2, IGF1, IGF2, BMP7
PMC5661624 F4: SRC, GSK3B, PTEN, RAC1, CDC42, MDM2
PMC6034273 F10: CCR2, MYD88, GSK3B, IL6, TLR4
PMC5661630 F3: SRC, EGF, GSK3B, STAT3, CDH1, EGFR
PMC5661633 F2: IL1B, MYD88, TRAF6, NLRP3, TAB2, TAB1
PMC5661916 F6: SNRK, EBF1, MYC, EBF2, BAK1
PMC6132177 F1: UVRAG, ULK2, ULK1, ATG7, MTOR
PMC6092430 F1: PCNA, MLH1, MSH3, MSH6, MSH2, PMS2
PMC1564158 F2: PC, RCN1, PCX, ABI1, RAC1, GC
PMC7737291 F1: PTH, PIR, MET, GLA, CIT
PMC3104579 F1: CXCR4, ICAM3, MSC, CD34, ICAM1, CD44
PMC4654121 F6: RHEB, RGS10, TSC2, TSC1, MTOR
PMC5664393 F7: LYN, BCR, SYK, STAT3, BTK, TRAF3, TRAF2, RELB
PMC7814318 F1: CA2, APC, CDH1, PLP2, CDC42
PMC5665080 F2: ACLY, FAS, ACAT1, SCAP, MTOR
PMC5665169 F3: HOXA9, MYC, EIF4G1, TSPAN3, MSI2, PABPC1, IKZF2, NUMB
PMC5665759 F3: AR, SOCS2, POTEF, TNFSF10, TLR3
PMC5666320 F6: YAP1, CALD1, TAGLN, TPM1, CCN2
PMC5667541 F2: CD2, GALE, TPR, SIN3A, GNPNAT1, PGM3, OGT
PMC5667900 F4: ZEB1, GPX4, LPCAT3, HFE, SLC3A2, ACSL4, SLC7A11
PMC5668198 F1: CX3CR1, HGF, TLR9, IGF1, TREM2
PMC5668426 F7: MMP13, MMP2, STAT3, RPE, CCN1
PMC4081675 F1: SMAD3, SMAD2, SMAD4, BCL2, TLR4
PMC5669051 F4: AMT, GAA, PTPN22, GIP, LPA
PMC5670164 F1: DHH, SHH, SCUBE2, SMO, KIF3A, HHIP, IHH
PMC5670164 F2: SHH, SMO, SUFU, PTEN, GLI1
PMC5670164 F3: LIN28A, SHH, SMO, CSF1, NANOG, BMI1, MTOR, KLF4
PMC4571436 F2: SOCS3, SRC, CXCL9, STAT3, BACH1, MCL1, JAK2
PMC6287621 F1: HGF, NOX4, CCN2, NOX1, BMP7
PMC5672329 F3: TEC, SRC, SYK, RASA3, BTK, PDK1
PMC3938170 F1: CBS, BHMT, MTHFR, FOLR2, FOLR1, DHFR
PMC7460084 F1: SMAD3, SMAD2, SMAD4, MAP3K7, MTOR, TGFBR2
PMC5674948 F5: FGF7, FAP, KRT15, GATA3, DCN
PMC7230684 F1: SLCO1B1, MTHFR, TYMS, SLC19A1, DHFR
PMC5675569 F3: TGFB1, EGF, SPARC, XIAP, CASP3, PTEN, THY1
PMC5675652 F6: EGR2, SCD, LEP, CD36, TRIB3, KLF4, SLC27A6
PMC3156782 F2: WIF1, MYC, AXIN2, TCF4, NLK, CD44, MDM2
PMC5677954 F6: SMAD5, BMP2, SMAD1, PTEN, IGF1, MTOR, RUNX2

Collection: PFOCR Pathways 2023
